# autosomal recessive intellectual developmental disorder 59

Organism: Danio rerio
Source: Alliance of Genome Resources disease annotations
Evidence codes: IEA electronic annotation

An autosomal recessive intellectual developmental disorder that has material basis in homozygous mutation in the IMPA1 gene on chromosome 8q21.

Associated genes (1):
- impa1 (inositol monophosphatase 1): implicated via orthology, IEA based on IMPA1 (Hsa)

Identifier: DOID:0081221
Synonyms: IMPA1-RELATED CONDITION; INTELLECTUAL DISABILITY, AUTOSOMAL RECESSIVE 59; mental retardation, autosomal recessive 59; MRT59
Parent terms: is a autosomal recessive intellectual developmental disorder
